KAT2B (lysine acetyltransferase 2B)
Homo sapiens, TFLink, small- and large-scale evidence

Targets (3242):
AAAS, AAMP, AARS2, AASS, ABCA3, ABCA5, ABCA7, ABCB10, ABCB8, ABCB9, ABCC10, ABCD1, ABCE1, ABCF1, ABCF2, ABCF3, ABCG8, ABHD10, ABHD12, ABHD16A, ABHD5, ABI1, ABITRAM, ABR, ACAA1,
ACAD9, ACBD4, ACBD5, ACBD6, ACCS, ACOX3, ACP1, ACP2, ACSS3, ACTL6A, ACTN1, ACTR10, ACTR3, ACVR1, ADAM10, ADAM15, ADAM17, ADAM9, ADAMTS10, ADAMTS16, ADAMTS3, ADAT2, ADCK2, ADGRB2, ADGRD1,
ADGRG3, ADGRL4, ADH1A, ADNP, ADPRM, ADPRS, ADRA1D, ADRM1, ADTRP, AFF1, AFF4, AFG1L, AFMID, AFTPH, AGBL4, AGO1, AGO3, AGPAT5, AGPS, AGT, AHCYL1, AHCYL2, AHSA1, AHSA2P, AIMP2,
AIP, AIRIM, AK2, AK4, AKAP1, AKAP8L, AKIRIN2, AKR1A1, AKR1C3, AKR1D1, AKT2, ALAD, ALDH18A1, ALDH1A2, ALDH4A1, ALDOA, ALDOC, ALG11, ALG2, ALG5, ALKBH4, ALKBH7, ALYREF, AMACR, AMBP,
AMN, AMN1, AMPD2, AMT, ANAPC1, ANAPC10, ANAPC11, ANAPC2, ANAPC5, ANGEL2, ANGPTL6, ANK3, ANKHD1, ANKHD1-EIF4EBP3, ANKRD13B, ANKRD13C, ANKRD13C-DT, ANKRD17, ANKRD23, ANKRD24, ANKRD33B, ANKRD34A, ANKRD39, ANKRD42, ANKRD50,
ANKRD63, ANKS6, ANKUB1, ANO10, ANTKMT, ANXA11, ANXA6, AP1M1, AP2M1, AP3D1, AP4B1, AP5S1, AP5Z1, APBA1, APBA3, APC, APC2, APEX1, API5, APOC2, APOL4, APOO, APPL1, APRT, APTX,
AQR, ARAP1, ARAP3, ARF1, ARFIP1, ARHGAP1, ARHGAP15, ARHGAP18, ARHGAP22, ARHGAP39, ARHGDIA, ARHGEF1, ARHGEF2, ARHGEF28, ARHGEF6, ARID3C, ARID4A, ARIH1, ARIH2, ARL14EPL, ARL16, ARL2, ARL2-SNX15, ARL2BP, ARL4A,
ARL5B, ARL6IP1, ARL6IP6, ARL8A, ARMC1, ARPC3, ARPC4, ARPC4-TTLL3, ARPC5, ARPC5L, ARRDC3, ARRDC5, ARVCF, ASAP2, ASB1, ASB6, ASCC3, ASDURF, ASF1A, ASF1B, ASH1L, ASIC4, ASNSD1, ASXL2, ATAD2,
ATAD2B, ATAD3A, ATAD3B, ATG4B, ATG5, ATG7, ATL2, ATM, ATMIN, ATN1, ATOSB, ATP10D, ATP13A4, ATP1B1, ATP2A3, ATP5F1B, ATP5F1D, ATP5MC2, ATP5MC3, ATP5ME, ATP5MJ, ATP5PD, ATP5PF, ATP5PO, ATP6V0C,
ATP6V0D1, ATP6V1G2, ATP6V1G2-DDX39B, ATP6V1H, ATP7B, ATPAF1, ATRAID, ATXN1, AUH, AUNIP, AURKA, AVIL, AVPI1, AXDND1, AXIN1, B3GALNT2, B4GALT3, B4GALT7, B4GAT1, B9D1, BABAM2, BACE1, BAG1, BAG5, BAG6,
BAIAP2, BAIAP2L1, BAK1, BANP, BAP18, BASP1, BAX, BAZ1B, BAZ2B, BBS9, BCAT1, BCDIN3D, BCHE, BCKDHA, BCL2L1, BCL2L11, BCL2L12, BCLAF1, BCOR, BCR, BDH1, BDP1, BEND3, BET1L, BEX4,
BHLHE40, BICD2, BIRC6, BLOC1S3, BLOC1S5, BLOC1S5-TXNDC5, BLVRB, BMP8B, BMS1, BNIP3L, BOD1, BOP1, BORCS7, BPGM, BRCA1, BRD2, BRD9, BRI3BP, BRK1, BRMS1, BRPF1, BRWD1, BSDC1, BSG, BTBD6,
BTF3L4, BTN2A2, BUD31, C11orf91, C11orf98, C12orf76, C15orf61, C16orf86, C17orf75, C18orf21, C18orf32, C18orf54, C19orf12, C19orf47, C19orf48P, C19orf84, C1orf159, C1orf167, C1orf35, C1orf50, C1orf74, C1QBP, C1QTNF3, C1QTNF7, C20orf141,
C20orf96, C2CD3, C2CD4B, C2CD4C, C2CD5, C2orf68, C3, C3orf18, C3orf80, C4BPA, C4orf36, C4orf46, C5orf22, C5orf47, C6orf120, C6orf62, C6orf89, C7orf25, C7orf57, C8A, C8B, C8G, C8orf44, C9, C9orf43,
CA12, CA13, CAB39, CAB39L, CACFD1, CACNA1A, CACNB3, CACNG4, CACNG7, CACUL1, CAD, CALCOCO2, CALM1, CALM2, CALM3, CAMTA2, CANX, CAP1, CAPN14, CAPN2, CAPN5, CAPN7, CAPNS1, CAPS2, CAPZB,
CARD9, CARF, CARNMT1, CASKIN2, CASP2, CASP7, CASP9, CAST, CASZ1, CATSPERD, CATSPERQ, CBL, CBLL1, CBR4, CBX2, CBX4, CBX5, CBX8, CCAR1, CCAR2, CCDC117, CCDC12, CCDC137, CCDC138, CCDC174,
CCDC18, CCDC57, CCDC59, CCDC77, CCDC85B, CCDC88A, CCDC88B, CCDC90B, CCDC91, CCHCR1, CCNB1IP1, CCNF, CCNG2, CCNI, CCNL2, CCNT1, CCNT2, CCPG1, CCR4, CCS, CCSER2, CCT4, CCT6A, CCT6B, CCT7,
CD53, CDC123, CDC14A, CDC23, CDC27, CDC34, CDC37, CDC50A, CDC6, CDCA5, CDCA8, CDH24, CDIPT, CDK11A, CDK11B, CDK2, CDK3, CDK4, CDK5RAP1, CDK5RAP3, CDK7, CDKL3, CDKN1A, CDKN1B, CDS2,
CDT1, CEACAM7, CEACAM8, CELF1, CELSR2, CELSR3, CENPF, CENPH, CENPK, CENPL, CENPO, CENPS, CENPT, CEP135, CEP57, CEP78, CEP97, CERCAM, CERS5, CES3, CETN1, CETN2, CFAP119, CFAP20, CFAP210,
CFAP276, CFAP299, CFAP410, CFAP57, CFAP58, CFAP68, CFAP69, CFAP74, CFB, CFL1, CFLAR, CHCHD5, CHCT1, CHD2, CHD8, CHD9, CHEK2, CHGB, CHI3L1, CHIT1, CHKB-CPT1B, CHLSN, CHMP4C, CHMP5, CHMP7,
CHORDC1, CHPF2, CHSY1, CHTOP, CIAO3, CIC, CILP, CIRBP, CISD1, CISD3, CITED4, CIZ1, CKAP2L, CLASP1, CLCN2, CLDN14, CLEC16A, CLIC4, CLIP4, CLK3, CLN3, CLN8, CLOCK, CLPB, CLTB,
CLTCL1, CLU, CMC1, CMIP, CMTM3, CMTM8, CMTR1, CNBD2, CNGA1, CNIH1, CNNM3, CNOT12, CNOT7, CNOT9, CNST, CNTNAP2, COA4, COA5, COG4, COG8, COIL, COMMD1, COMMD4, COMMD6, COMMD8,
COMMD9, COP1, COPA, COPB2, COPS4, COPS7A, COQ4, COQ5, COQ6, CORO1C, CORO2B, CORO6, COTL1, COX16, COX6B1, CP, CPEB4, CPED1, CPNE1, CPNE7, CPPED1, CPQ, CPSF4, CRACR2A, CRADD,
CRB1, CRB2, CRBN, CREB3, CREB3L4, CREBL2, CREG1, CRELD1, CREM, CRK, CRKL, CRLF3, CRTC1, CRYBG1, CSAG1, CSF1R, CSKMT, CSNK1D, CSNK1G1, CSNK2B, CSRNP1, CST8, CSTF1, CSTF2T, CSTF3,
CSTPP1, CTCFL, CTDSP1, CTDSPL2, CTNNB1, CTNNBIP1, CTNNBL1, CTR9, CTSA, CTTN, CTU2, CUEDC1, CUL2, CWC22, CWC25, CWC27, CXorf58, CXXC1, CYB561D1, CYB5B, CYB5D1, CYB5D2, CYC1, CYCS, CYGB,
CYP1B1, CYP20A1, CYP2R1, CYP4V2, CYP4X1, CYREN, CYRIB, CYTH1, DAB2, DAD1, DALRD3, DAPK3, DAPP1, DBF4, DBF4B, DBNL, DBP, DCAF13, DCAF17, DCAF4, DCAF8, DCAKD, DCBLD2, DCLRE1B, DCP1A,
DCPH1, DCTN4, DCTPP1, DCUN1D4, DCUN1D5, DDA1, DDI2, DDIT3, DDR1, DDRGK1, DDX10, DDX11, DDX18, DDX23, DDX39A, DDX39B, DDX41, DDX46, DDX50, DDX51, DDX55, DDX59, DDX6, DEAF1, DECR1,
DEDD2, DEF6, DEFB132, DEK, DELE1, DENND1A, DENND5B, DENR, DEPDC4, DET1, DEXI, DGCR6L, DGCR8, DGKA, DGKZ, DHDDS, DHODH, DHRS13, DHTKD1, DHX16, DHX30, DHX34, DHX8, DIAPH1, DIDO1,
DIP2A, DIRAS1, DIS3, DIXDC1, DLC1, DLD, DLEC1, DLGAP4, DLL1, DLL3, DLL4, DLST, DMAC2L, DMGDH, DNAAF3, DNAH7, DNAH8, DNAJA1, DNAJA2, DNAJA3, DNAJB1, DNAJB12, DNAJB14, DNAJB2, DNAJC11,
DNAJC16, DNAJC19, DNAJC21, DNAJC22, DNAL1, DNLZ, DNM1, DNM3, DNMT1, DNPH1, DOC2A, DOCK1, DOCK6, DOCK7, DOCK8, DOK3, DOP1A, DPAGT1, DPF3, DPH1, DPH7, DPY19L4, DPYSL2, DRC3, DRC4,
DRC9, DROSHA, DSE, DSN1, DTL, DTNB, DTWD1, DTWD2, DTX4, DUS1L, DUSP12, DUSP14, DUSP22, DYNC1I2, DYNC1LI2, DYNC2H1, DYNC2I1, DYNC2I2, DYNC2LI1, DYNLL1, DYNLT2, DYRK4, E2F1, EAF2, EARS2,
EBNA1BP2, ECE2, ECH1, ECHDC2, ECI1, ECM1, ECT2, EDEM1, EDRF1, EEF1AKMT3, EEF1AKMT4, EEF1AKMT4-ECE2, EEF1D, EEF2K, EFHB, EFR3A, EGLN1, EGLN2, EGR2, EHD1, EHD3, EHMT1, EID1, EID2B, EIF1B,
EIF2A, EIF2AK4, EIF2B3, EIF2B4, EIF2B5, EIF2D, EIF2S3, EIF3A, EIF3D, EIF3E, EIF3F, EIF3G, EIF3H, EIF3I, EIF3J, EIF3K, EIF3M, EIF4A2, EIF4A3, EIF4B, EIF4E, EIF4EBP3, EIF4ENIF1, EIF4G3, EIF4H,
EIF5A, EIF5B, EIPR1, ELAPOR1, ELF2, ELL, ELMOD3, ELOC, ELOF1, ELP1, ELP3, ELP6, EMC4, EMD, EMG1, EML1, EML2, EML3, EML6, ENC1, ENDOG, ENDOV, ENOSF1, ENPP3, ENTPD5,
EOLA2, EPHB4, EPM2AIP1, EPOR, EPS8L1, ERAP2, ERCC1, ERCC4, ERH, ERI2, ERI3, ERLIN1, ERLIN2, ERMAP, ERMARD, ERN2, ERVK3-1, ESCO1, ESS2, ESYT1, ETFA, ETFBKMT, ETFDH, EXOC3L4, EXOSC5,
EXOSC6, EXOSC8, EXT1, EYA3, EZH2, F11, F12, F13B, FAABTP, FAAP20, FABP5, FADS1, FAF2, FAHD2A, FAM135A, FAM149B1, FAM156A, FAM162A, FAM168A, FAM185A, FAM193B, FAM199X, FAM20C, FAM217B, FAM227A,
FAM227B, FAM3C, FAM50B, FAM76A, FAM76B, FAM81A, FAN1, FANCA, FANCD2, FASN, FASTKD2, FASTKD4, FBF1, FBLIM1, FBLN2, FBRS, FBXL17, FBXL19, FBXL6, FBXL9P, FBXO11, FBXO21, FBXO22, FBXO24, FBXO28,
FBXO30, FBXO31, FBXO33, FBXO34, FBXO36, FBXO38, FBXO4, FBXO7, FBXW4, FBXW5, FBXW8, FCHSD2, FCMR, FCRLB, FEM1A, FERMT3, FETUB, FGD4, FGF11, FGF22, FGFR1, FH, FHIP2B, FHL3, FIBCD1,
FIBP, FITM1, FITM2, FLOT1, FLT3LG, FLVCR1, FLVCR2, FLYWCH2, FMC1, FMO5, FN3K, FNBP1, FNBP4, FNDC10, FNDC3B, FOXA2, FOXA3, FOXF1, FOXJ3, FOXL1, FOXP1, FRA10AC1, FRAS1, FRG1, FRS3,
FSD1, FSTL3, FTO, FTSJ3, FUZ, FXN, FXR2, FXYD5, FYTTD1, FZD7, FZR1, G2E3, G3BP1, G3BP2, G6PC1, GAB2, GABARAPL1, GABPA, GABPB1, GAK, GAL3ST1, GALK2, GALNS, GALNT11, GALT,
GANC, GAPVD1, GARNL3, GATAD2B, GATB, GATC, GATD1, GBA1, GCA, GCC2, GCH1, GCLM, GCNT3, GDPD5, GEMIN6, GEMIN7, GEMIN8, GEN1, GFER, GFPT2, GGA3, GID8, GIN1, GINM1, GIPC1,
GIPR, GJB1, GJD3, GLA, GLB1L, GLE1, GLG1, GLI1, GLIPR1L2, GLIPR2, GLIS2, GLMN, GLS2, GLYCTK, GMDS, GMEB1, GMEB2, GMPPA, GNAI2, GNAZ, GNB1L, GNB2, GNE, GNG4, GNL2,
GNPDA2, GNPTG, GOLGA1, GOLGA2, GOLPH3L, GORAB, GOT2, GPAA1, GPAM, GPANK1, GPBP1L1, GPC1, GPCPD1, GPI, GPN3, GPR137, GPR15LG, GPR176, GPR21, GPR85, GPRC5C, GPSM1, GPSM2, GRHL1, GRHPR,
GRIP2, GRK6, GRPEL2, GRWD1, GSAP, GSDMA, GSDMD, GSE1, GSK3A, GSK3B, GSS, GSTA4, GSTCD, GSTK1, GSTZ1, GTF2B, GTF2E1, GTF2H1, GTF3C1, GTF3C2, GTPBP3, GTPBP4, GUCD1, GUF1, GUK1,
GVQW3, GXYLT1, GYG1, H1-0, H2AC12, H2AC14, H2AC25, H2AC6, H2BC12, H2BC15, H2BC26, H2BC4, H3-3A, H3C1, H4C1, H6PD, HACE1, HACL2, HAPSTR1, HAX1, HBS1L, HCFC1, HCN3, HDAC2, HDAC4,
HDAC5, HDDC3, HDGFL2, HEATR1, HEATR5A, HEBP1, HECTD1, HELLS, HEMK1, HESX1, HEXA, HEXD, HEXIM2, HEYL, HHEX, HIBCH, HIGD2A, HIKESHI, HINT1, HINT3, HIPK1, HIPK3, HLA-DMA, HLCS, HMBS,
HMCN1, HMG20A, HMGB1, HMGB2, HMGCL, HMMR, HMOX2, HNF4A, HNF4G, HNRNPA1, HNRNPA3, HNRNPF, HNRNPH1, HNRNPH2, HNRNPH3, HNRNPL, HNRNPM, HNRNPR, HNRNPU, HOMER1, HOMEZ, HOXD1, HPCA, HPS5, HRCT1,
HRK, HS3ST3A1, HSCB, HSDL2, HSF2BP, HSP90AA1, HSPA13, HSPA1A, HSPA1B, HSPA1L, HSPA4, HSPA8, HSPA9, HSPBP1, HSPD1, HSPE1, HSPE1-MOB4, HSPG2, HSPH1, HTD2, HTR3A, HYCC1, IARS1, IBA57, IBTK,
ICAM1, ICE2, ID2, ID3, IDE, IDH1, IDH2, IDH3G, IDS, IER5, IFI16, IFIH1, IFIT5, IFITM1, IFRD2, IFT172, IFTAP, IGF2BP3, IGHE, IGLJ3, IGLJ5, IGLV1-44, IGLV1-51, IGLV4-60, IGLV5-48,
IGLV5-52, IGLV9-49, IGSF9, IKBKB, IKBKG, IL10, IL1R1, IL1RN, IL2RB, IL4I1, ILF3, ILK, IMMT, IMP4, INAFM1, INF2, INHA, INHBE, INIP, INKA2, INO80B, INO80B-WBP1, INPP5A, INPP5F, INSIG2,
INSM2, INSRR, INSYN1, INTS1, INTS12, INTS14, INTS15, INTS4, IPMK, IPO11, IPO13, IPO4, IPO7, IPO8, IQANK1, IQCB1, IQCK, IQCN, IQGAP2, IRAK4, IRF3, IRF7, IRF9, IRGQ, ISG20L2,
IST1, ITCH, ITGA2B, ITGA3, ITGB1, ITGB5, ITPKC, ITSN1, JADE1, JAGN1, JAML, JKAMP, JMJD1C, JMJD6, JMY, JOSD2, JPT1, JTB, JUND, KANSL1, KANSL2, KAT2B, KAT6B, KATNA1, KATNBL1,
KATNIP, KBTBD4, KBTBD6, KBTBD7, KCND1, KCNH1, KCNH4, KCNK5, KCNN4, KCNS2, KCTD11, KCTD14, KCTD16, KDELR1, KDM1A, KDM2A, KDM3B, KDM4A, KDM5B, KDM5C, KDM5D, KDM7A, KDM8, KEAP1, KHDC4,
KHDRBS1, KIAA0825, KIAA1143, KIAA1191, KIAA1328, KIAA1586, KIF15, KIF16B, KIF18A, KIF20B, KIF27, KIF2C, KIFAP3, KIFC1, KLF11, KLHDC3, KLHL12, KLHL21, KLHL22, KLHL23, KLHL35, KLK2, KMT2A, KMT2B, KMT2C,
KMT2D, KMT2E, KMT5A, KMT5B, KPNA6, KPTN, KRT18, KRT7, KRT8, KRT84, KRT86, KRTAP21-1, KRTCAP2, KYAT1, L3MBTL1, LAGE3, LAMP1, LAMTOR1, LAMTOR2, LAPTM4A, LARP4, LARS1, LBHD1, LCN2, LCORL,
LDHD, LDLR, LDLRAP1, LEKR1, LEMD2, LETM1, LGR4, LHFPL3, LHFPL5, LIMA1, LIMS1, LIN28A, LIN37, LIN54, LINC03040, LIPA, LIPT2, LLPH, LMBRD2, LMNA, LMNB1, LMO2, LOC100505841, LOC102723971, LOC112694756,
LONP1, LONP2, LOXL3, LOXL4, LPCAT4, LPXN, LRCH3, LRIF1, LRIG2, LRP10, LRP3, LRP6, LRRC26, LRRC37A3, LRRC42, LRRC45, LRRC59, LRRC7, LRRC75A, LRRFIP2, LRWD1, LSM14A, LSM2, LSM4, LSM5,
LTAP1, LTBP3, LTBP4, LTN1, LUC7L2, LYL1, LYPD4, LZTR1, LZTS2, MACC1, MACIR, MAD1L1, MAD2L1, MADCAM1, MAFG, MAGEA12, MAGEB1, MAGOHB, MAGT1, MAIP1, MAJIN, MAK16, MALSU1, MAMDC2, MAN1B1,
MAN1C1, MAN2C1, MAP1LC3B, MAP2K1, MAP2K5, MAP2K7, MAP3K10, MAP3K12, MAP3K5, MAP3K7, MAP3K7CL, MAP4, MAP4K1, MAP7, MAPDA, MAPK1, MAPK13, MAPK7, MAPK8IP3, MAPKAPK5, MAPRE2, MAPT, MARCKS, MARK3, MARK4,
MARS1, MASP2, MAST2, MAST3, MASTL, MAT2A, MATCAP1, MATCAP2, MATK, MATN2, MATR3, MAZ, MBD5, MBD6, MBLAC2, MBOAT7, MCIDAS, MCM3, MCM3AP, MCM4, MCPH1, MCRIP1, MCU, MCUB, MCUR1,
MDC1, MDH1B, MDM2, MEA1, MEAF6, MECR, MED10, MED13, MED14, MED15, MED17, MED18, MED22, MED23, MED25, MED30, MED4, MEF2A, MEF2C, MEGF8, MEIOSIN, MEIS1, MEMO1, MERTK, MESP2,
METAP1, METAP2, METTL15, METTL22, METTL23, METTL25, METTL26, METTL5, MEX3C, MFAP1, MFN2, MFSD12, MGAT1, MGAT5B, MGRN1, MGST3, MICAL1, MICAL3, MICU1, MIEF2, MIF4GD, MINK1, MINPP1, MIS18A, MIS18BP1,
MITD1, MITF, MIX23, MKNK2, MKRN1, MKRN2, MKS1, MLH1, MMADHC, MMD, MNS1, MON1A, MON1B, MORC2, MORC3, MORN1, MPDU1, MPG, MPHOSPH9, MPND, MPP1, MPP2, MPZ, MRM2, MRNIP,
MRPL1, MRPL12, MRPL20, MRPL22, MRPL30, MRPL36, MRPL39, MRPL4, MRPL48, MRPL54, MRPL55, MRPL58, MRPS12, MRPS14, MRPS17, MRPS2, MRPS26, MRPS27, MRPS33, MRRF, MSH5, MSL2, MSMO1, MSS51, MST1,
MSTO1, MT-ATP6, MT-ATP8, MT-CO1, MT-ND2, MT-ND4, MTA1, MTA2, MTCL1, MTDH, MTERF1, MTERF4, MTF2, MTIF2, MTMR10, MTMR12, MTMR4, MTMR9, MTOR, MTPAP, MTPN, MTR, MTRES1, MTRF1L, MTRFR,
MTSS1, MTTP, MTX2, MUC4, MUL1, MUS81, MUTYH, MXD4, MYBBP1A, MYG1, MYH10, MYH2, MYL12A, MYL12B, MYL4, MYL5, MYL6B, MYLIP, MYMX, MYO15A, MYO15B, MYO18A, MYO19, MYO1E, MYO5A,
MYO6, MYO7A, MYOM3, MYPOP, MYRF, MZT2A, MZT2B, N4BP1, N4BP2L2, N4BP3, NAA15, NAA20, NAA25, NABP2, NACAD, NACC1, NADK2, NAE1, NAIF1, NALF2, NAP1L4, NAPA, NAPEPLD, NAPG, NARS1,
NARS2, NAT10, NAT8, NBN, NBR1, NCAPG2, NCBP2, NCBP2AS2, NCKAP1, NCKAP1L, NCOA2, NCOA4, NCOA6, NCSTN, NDC1, NDE1, NDEL1, NDRG4, NDUFA11, NDUFA9, NDUFAF1, NDUFAF4, NDUFB10, NDUFB11, NDUFB2,
NDUFB7, NDUFC1, NDUFS7, NDUFV3, NECAB1, NECTIN1, NEIL2, NEK2, NEK8, NEMP1, NEURL2, NFAT5, NFE2, NFE2L1, NFE2L2, NFIX, NFKB2, NFKBIA, NFKBIB, NFKBIL1, NFU1, NFXL1, NFYC, NGLY1, NHEJ1,
NHERF1, NINJ1, NIP7, NIPAL1, NIPSNAP2, NKAIN4, NKTR, NLRP3, NME1, NME2, NMRAL1, NMT1, NNMT, NOB1, NOC4L, NOL11, NOL3, NOL7, NOL9, NOLC1, NOM1, NOP10, NOP2, NOP53, NOSIP,
NOVA2, NOX5, NPAS1, NPAS2, NPAT, NPHP4, NPL, NPPA, NR1D1, NR1D2, NR1H3, NR2C1, NR2F6, NRDC, NRF1, NRL, NRXN2, NSDHL, NSFL1C, NSL1, NSMAF, NSMCE3, NSMCE4A, NSMF, NSUN4,
NSUN6, NTHL1, NTPCR, NTRK1, NUBPL, NUCB1, NUDCD2, NUDCD3, NUDT1, NUDT13, NUDT16, NUDT17, NUDT3, NUDT5, NUDT8, NUDT9, NUF2, NUMA1, NUP133, NUP153, NUP205, NUP214, NUP35, NUP42, NUP50,
NUP88, NUP98, NUTM1, NXF1, NXN, NXPH3, NXT1, NYAP1, OAF, OAT, OBSL1, ODAD3, ODC1, ODF1, ODR4, OFD1, OGA, OGFOD3, OLA1, OPA1, ORC4, ORC5, OSBPL9, OSER1, OSGEP,
OSGIN1, OST4, OTUD3, OTUD4, OTULIN, OVCA2, OVOL2, OXSM, P2RX4, P2RX6, P3H1, P4HB, PAAF1, PABIR1, PACC1, PAFAH2, PAIP1, PANO1, PAOX, PARD6B, PARL, PARN, PARP1, PARP10, PARP12,
PARP14, PARP3, PARS2, PATZ1, PAXBP1, PBRM1, PCBD2, PCBP2, PCCB, PCDH1, PCGF5, PCID2, PCIF1, PCNA, PCOLCE, PCSK1, PCSK9, PCTP, PDAP1, PDCD2L, PDE3B, PDE4A, PDE9A, PDIA4, PDIA6,
PDLIM3, PDS5A, PDXK, PDZK1, PEAK1, PEAR1, PEBP1, PEBP4, PEMT, PEX1, PEX12, PEX3, PEX39, PFDN1, PFDN2, PFDN4, PFDN5, PFDN6, PFKFB2, PFKFB4, PFN4, PGAP2, PGAP4, PGBD2, PGLS,
PGM2, PGM2L1, PHAX, PHB2, PHF19, PHKG1, PHKG2, PHLDA2, PHLPP1, PHOSPHO2, PHTF1, PHYH, PI4KA, PIAS1, PIAS4, PIBF1, PIERCE1, PIERCE2, PIEZO1, PIEZO2, PIGB, PIGL, PIGT, PIGW, PIK3C3,
PIKFYVE, PIM1, PIR, PITHD1, PITPNC1, PITPNM1, PITRM1, PITX1, PJA2, PKD1L2, PKD2L2, PKM, PKN1, PKN2, PKN3, PLA2G6, PLAG1, PLAU, PLCB1, PLCB3, PLCG1, PLCG2, PLD3, PLD6, PLEK2,
PLEKHA5, PLEKHB2, PLEKHG4, PLEKHH1, PLEKHJ1, PLEKHM3, PLG, PLK1, PLK3, PLS1, PLSCR3, PLSCR4, PM20D2, PMFBP1, PMS2, PMVK, PNISR, PNKD, PNMT, PNPLA6, PNPLA8, PNRC1, PNRC2, POGK, POLA2,
POLD2, POLD3, POLE, POLE3, POLG, POLR1A, POLR1G, POLR2B, POLR2E, POLR2L, POLR3A, POLR3B, POLR3E, POLR3G, POLR3GL, POM121L2, POMGNT2, POMT2, POP1, POP4, POR, POT1, POU2AF1, POU2F1, POU2F2,
POU6F2, PPARA, PPARD, PPAT, PPCDC, PPFIA1, PPFIA4, PPID, PPIH, PPIL3, PPIL6, PPIP5K2, PPM1B, PPM1F, PPM1N, PPME1, PPP1R12B, PPP1R12C, PPP1R13L, PPP1R14B, PPP1R15B, PPP1R3D, PPP1R3E, PPP1R8, PPP2CB,
PPP2R1B, PPP2R3B, PPP2R5D, PPP2R5E, PPP3CC, PPP4R1, PPP6C, PPP6R1, PPP6R3, PPT1, PPWD1, PQBP1, PRADC1, PRAME, PRELID2, PREX1, PRICKLE4, PRKAB1, PRKCI, PRKCSH, PRKCZ, PRKD2, PRKDC, PRKRIP1, PRLR,
PRMT1, PRMT2IP, PRMT3, PROC, PROCR, PRPF18, PRPF40A, PRPF6, PRPF8, PRPSAP1, PRR11, PRR14L, PRRC1, PRRC2C, PRRG2, PRSS50, PRSS8, PSAP, PSD4, PSMA1, PSMA5, PSMB1, PSMB5, PSMB9, PSMC3,
PSMC4, PSMC5, PSMC6, PSMD1, PSMD8, PSME3IP1, PSPH, PTBP1, PTCD1, PTCD3, PTCH1, PTDSS2, PTER, PTGER1, PTGES, PTK2B, PTK7, PTMA, PTP4A2, PTPN11, PTPN23, PTPRF, PTRHD1, PTTG1, PUM1,
PURB, PUS7, PUS7L, PWWP3A, PXN, PYCR2, PYGO2, QRSL1, QTMAN, QTRT1, R3HCC1, R3HDM2, RAB10, RAB11A, RAB11B, RAB11FIP3, RAB1A, RAB2B, RAB30, RAB31, RAB32, RAB34, RAB3IL1, RAB5A, RAB5IF,
RABAC1, RABGAP1, RABGGTA, RABGGTB, RABL3, RABL6, RAC3, RACGAP1, RACK1, RAD18, RAD21L1, RAD23A, RAD9A, RAD9B, RAG1, RALGAPA2, RALGDS, RAN, RANBP1, RANBP10, RANBP2, RANBP3, RANGRF, RAP1GAP, RAPGEF1,
RARS1, RASEF, RASGRF1, RASGRP2, RASGRP3, RASSF5, RASSF6, RASSF7, RASSF8, RB1, RBAK, RBAK-RBAKDN, RBBP4, RBBP5, RBBP6, RBFOX2, RBIS, RBKS, RBL1, RBM10, RBM12, RBM15, RBM15B, RBM17, RBM22,
RBM3, RBM33, RBM34, RBM39, RBM45, RBM48, RBM8A, RBPJ, RCN1, RDH14, RECQL5, RELL1, RELT, REPS1, RER1, RERE, RETSAT, REV1, REXO1, REXO2, REXO5, RFC1, RFC2, RFC4, RFESD,
RFWD3, RFX1, RFX2, RFX3, RFX5, RFX7, RGL1, RGS14, RGS18, RGS20, RGS5, RHAG, RHBDL1, RHBG, RHOB, RHOBTB3, RHOC, RHOF, RHOG, RHOH, RHOT2, RHPN2, RIBC1, RIC8A, RIC8B,
RIDA, RIF1, RILP, RIPK1, RIT1, RLF, RMDN3, RMND1, RNASEH1, RNASEH2B, RNASEH2C, RND3, RNF113A, RNF123, RNF138, RNF141, RNF151, RNF166, RNF185, RNF19B, RNF20, RNF207, RNF216, RNF220, RNF227,
RNF40, RNF41, RNF7, RNGTT, RNPEPL1, RNPS1, RPAIN, RPF2, RPGRIP1L, RPL11, RPL13, RPL17, RPL17-C18orf32, RPL22, RPL23, RPL23A, RPL26L1, RPL27, RPL27A, RPL29, RPL3, RPL32, RPL34, RPL35, RPL35A,
RPL37, RPL37A, RPL38, RPL39, RPL3L, RPL41, RPL5, RPL6, RPL7, RPL7A, RPL7L1, RPL8, RPLP0, RPLP2, RPN1, RPP14, RPP25, RPRD1B, RPS10, RPS10-NUDT3, RPS12, RPS13, RPS14, RPS15, RPS15A,
RPS16, RPS17, RPS18, RPS19, RPS20, RPS21, RPS24, RPS27L, RPS3, RPS3A, RPS4X, RPS4Y1, RPS6, RPS6KA1, RPS6KA5, RPS6KB2, RPS6KC1, RPS7, RPS8, RPSA, RPTOR, RPUSD3, RRAGA, RRAGC, RRP1B,
RRP36, RRP9, RRS1, RSAD1, RSBN1, RSL24D1, RSPH14, RSPH3, RSPRY1, RSRP1, RSU1, RTCA, RTF2, RTL10, RTL8A, RTN4IP1, RUBCN, RUFY2, RUNX1, RUSC2, RXRB, RYR3, S100A11, S100A4, SAAL1,
SACK1D, SAE1, SAFB, SAFB2, SAMD10, SAMD14, SAMD15, SAMD3, SAMD4A, SAMD4B, SAMHD1, SAMSN1, SAP30BP, SAPCD2, SARM1, SARS2, SASS6, SATB2, SBNO1, SCAF1, SCAF11, SCAF4, SCAF8, SCAMP1, SCAMP3,
SCAMP5, SCAND1, SCARA3, SCN9A, SCUBE3, SCYL1, SCYL2, SDCBP, SDCCAG8, SDE2, SDF2L1, SDHAF1, SDHD, SDSL, SEC13, SEC14L1, SEC16A, SEC22B, SEC22C, SEC24B, SEC61A2, SEC61B, SEC61G, SECISBP2L, SECTM1,
SELENOH, SELENOT, SELENOW, SEMA4B, SEMA4C, SEMA6C, SENP2, SENP5, SEPHS1, SEPTIN11, SEPTIN2, SEPTIN9, SERBP1, SERINC3, SERINC5, SERP1, SERPINA11, SERPINB6, SERPINB9, SERTAD3, SESN3, SET, SETD4, SETD5, SETDB2,
SF1, SF3A2, SF3A3, SF3B1, SF3B3, SF3B5, SFI1, SFR1, SFXN3, SGK3, SGO1, SGPL1, SGTA, SH2B1, SH2D2A, SH2D3A, SH2D6, SH3BP2, SH3BP5, SH3BP5L, SH3PXD2A, SH3PXD2B, SH3YL1, SHC2, SHC4,
SHH, SHISA4, SHLD3, SIAH1, SIAH2, SIDT2, SIGIRR, SIGLEC1, SIL1, SIPA1L3, SIRT2, SIRT4, SIRT5, SIRT6, SIRT7, SIX2, SKA2, SKAP1, SKAP2, SKP2, SLBP, SLC13A3, SLC16A13, SLC19A2, SLC1A4,
SLC1A5, SLC20A2, SLC22A5, SLC24A1, SLC25A13, SLC25A24, SLC25A25, SLC25A32, SLC25A37, SLC25A4, SLC25A40, SLC25A44, SLC25A45, SLC25A51, SLC26A2, SLC26A6, SLC27A3, SLC27A5, SLC29A1, SLC2A2, SLC2A4RG, SLC2A8, SLC2A9, SLC30A5, SLC30A6,
SLC33A2, SLC35B2, SLC35B4, SLC35E1, SLC35E3, SLC35E4, SLC35F2, SLC37A3, SLC38A10, SLC39A10, SLC39A11, SLC39A13, SLC39A3, SLC39A7, SLC39A9, SLC3A2, SLC4A1AP, SLC4A8, SLC5A6, SLC60A1, SLC60A2, SLC66A1LP, SLC67A1, SLC6A12, SLC6A20,
SLC6A9, SLC75A1, SLC7A11, SLC7A6, SLC9A1, SLCO1B1, SLCO3A1, SLTM, SLU7, SLX4IP, SMAD4, SMARCA1, SMARCA4, SMARCD1, SMARCD2, SMC1A, SMCP, SMCR8, SMDT1, SMG1, SMG8, SMIM10L2A, SMIM10L2B, SMIM13, SMIM14,
SMIM29, SMIM7, SMIM8, SMPD2, SMPD4, SMPDL3B, SMTNL2, SMYD3, SMYD5, SNAI1, SNAP23, SNAP29, SNF8, SNIP1, SNRNP27, SNRNP70, SNRPB, SNRPB2, SNRPC, SNRPD1, SNRPD3, SNRPE, SNX10, SNX14, SNX17,
SNX31, SOCS4, SOCS5, SOCS6, SORT1, SOS1, SOX12, SPACA6, SPAG9, SPAST, SPATA1, SPATA2, SPATA2L, SPC25, SPCS2, SPDYC, SPECC1, SPHK1, SPIN1, SPIRE2, SPNS1, SPRYD4, SPTBN4, SRA1, SRBD1,
SRCAP, SRD5A3, SREBF2, SREK1IP1, SRF, SRGAP3, SRP9, SRRM2, SRRM5, SRRT, SRSF10, SRSF9, SRXN1, SS18L2, SSBP1, SSNA1, SSR1, SSR4, SSX2IP, ST13, ST3GAL5, STAG1, STAP2, STARD10, STARD3NL,
STARD6, STAT5B, STAU2, STK11IP, STK16, STK38, STK4, STMP1, STRA6, STRN, STUB1, STX16, STX16-NPEPL1, STX3, STX4, STXBP3, SUCLA2, SULT2B1, SUN2, SUPT16H, SUPT3H, SUPT5H, SUPT7L, SUPV3L1, SURF6,
SVIL, SVOPL, SYCE2, SYCE3, SYCP2L, SYF2, SYK, SYMPK, SYNJ1, SYS1, SYS1-DBNDD2, SYT5, SYVN1, TAB1, TAB3, TADA3, TAF11, TAF1D, TAF4, TAF5, TAF5L, TAF6L, TANGO2, TANGO6, TAOK3,
TAP1, TAP2, TAS1R1, TATDN3, TBATA, TBC1D1, TBC1D12, TBC1D14, TBC1D16, TBC1D24, TBC1D25, TBC1D31, TBL1X, TBP, TBX1, TBX10, TBX19, TCF12, TCF19, TCF7L2, TCFL5, TCHP, TDRD7, TDRKH, TEAD1,
TECR, TEDC1, TENT2, TENT5B, TESK1, TEX11, TEX261, TEX9, TFB2M, TFDP1, TFE3, TFEB, TFF3, TFR2, TGFA, TGFBR3, TGIF1, TGIF2, TGIF2-RAB5IF, THADA, THAP11, THAP12, THAP5, THAP7, THAP8,
THBD, THBS4, THEM4, THEM6, THOC1, THOC5, THUMPD1, THUMPD3, TIGD4, TIGD5, TIMM13, TIMM17A, TIMM17B, TIMM8B, TIPIN, TK1, TLCD1, TLCD3B, TLE5, TLE6, TLK1, TLN1, TLN2, TLR1, TLR6,
TM2D2, TM2D3, TM6SF1, TM9SF1, TMBIM4, TMBIM6, TMC7, TMCO1, TMCO6, TMED5, TMED8, TMEM105, TMEM106C, TMEM126A, TMEM127, TMEM128, TMEM139, TMEM145, TMEM14A, TMEM161A, TMEM167B, TMEM170A, TMEM175, TMEM179B, TMEM18,
TMEM183A, TMEM185B, TMEM186, TMEM198, TMEM200A, TMEM203, TMEM208, TMEM209, TMEM214, TMEM220, TMEM222, TMEM234, TMEM242, TMEM243, TMEM248, TMEM267, TMEM35B, TMEM38A, TMEM39A, TMEM44, TMEM50B, TMEM69, TMEM70, TMEM87A, TMEM87B,
TMEM9, TMOD3, TMX1, TNFAIP3, TNFRSF10D, TNFRSF25, TNFRSF6B, TNK2, TNNC2, TNNT3, TNPO3, TNRC18, TNS2, TOB2, TOM1, TOM1L2, TOMM20, TOMM34, TOMM6, TOP3B, TOR1AIP1, TOR3A, TOR4A, TOX4, TP53,
TP53BP1, TP53RK, TP73, TPD52L1, TPGS2, TPK1, TPR, TPRN, TPST2, TPT1, TPX2, TRA2B, TRABD, TRAF3, TRAF6, TRAIP, TRAK2, TRAM1, TRAPPC12, TRAPPC13, TRAPPC2, TRAPPC2B, TRAPPC2L, TRAPPC3, TRAPPC4,
TRAPPC6A, TRBV5-3, TRIAP1, TRIB1, TRIB3, TRIM11, TRIM37, TRIM44, TRIM45, TRIM46, TRIM52, TRIM62, TRIM69, TRIP13, TRIR, TRMO, TRMT1, TRMT13, TRMT2A, TRMT44, TRMT61B, TRNAU1AP, TRPC4AP, TRPM4, TRPM7,
TRPT1, TRUB2, TSC2, TSEN2, TSEN34, TSEN54, TSFM, TSGA10, TSLIG1, TSLIG3A, TSNAXIP1, TSPAN10, TSPAN3, TSPAN4, TSR3, TSSC4, TSSK3, TTC1, TTC19, TTC31, TTC33, TTC39C, TTF2, TTI2, TTLL3,
TTLL4, TTLL6, TUBA1B, TUBA4A, TUBB, TUBB4B, TUBGCP3, TUBGCP6, TUFT1, TXLNA, TXLNG, TXN2, TXNDC12, TXNDC9, TXNL1, TYK2, U2AF2, UBA52, UBAC2, UBALD1, UBB, UBC, UBE2B, UBE2D4, UBE2H,
UBE2I, UBE2K, UBE2L3, UBE2M, UBE2Q2, UBE2T, UBE2W, UBE2Z, UBE3D, UBE4B, UBFD1, UBN2, UBQLN4, UBR2, UBR3, UBTF, UBXN1, UBXN2A, UCHL3, UCKL1, UCP2, UFD1, UGT2B10, UIMC1, ULK2,
ULK4, UNC13D, UNC50, UPF3A, UQCC2, UQCC3, UQCC4, UQCRB, UQCRC1, UQCRH, URB1, URB2, UROD, USF3, USO1, USP14, USP2, USP20, USP21, USP22, USP27X, USP3, USP31, USP32, USP34,
USP37, USP39, USP4, USP42, USP47, USP7, USPL1, UTP23, UTP25, UTP3, UTP6, UTS2B, VAC14, VARS1, VAX2, VCPIP1, VDAC2, VEGFA, VILL, VIPR1, VIRMA, VKORC1, VMA22, VMAC, VMP1,
VPS11, VPS13C, VPS16, VPS26A, VPS26C, VPS29, VPS36, VPS37A, VPS4A, VPS50, VPS52, VPS53, VPS8, VPS9D1, VSIG10, VSIG10L, VSIR, VTA1, VTN, VWA7, WAC, WAPL, WARS2, WDHD1, WDR12,
WDR18, WDR19, WDR25, WDR27, WDR36, WDR4, WDR45B, WDR46, WDR5B, WDR62, WDR7, WDR70, WDR82, WDR87, WDTC1, WIPF2, WNT1, WRAP53, WRAP73, WRNIP1, WSCD2, WWP1, WWP2, WWTR1, XKR9,
XPO1, XRN2, XRRA1, XTBD1, XXYLT1, XYLB, YARS2, YBEY, YDJC, YIF1B, YIPF5, YIPF7, YJU2, YKT6, YME1L1, YOD1, YTHDC1, YTHDF2, YWHAE, YWHAG, YWHAZ, YY1, ZBED5, ZBED8, ZBED8L,
ZBTB12, ZBTB14, ZBTB17, ZBTB33, ZBTB35, ZBTB39, ZBTB41, ZC3H10, ZC3H12C, ZC3H12D, ZC3H18, ZC3H7B, ZC3H8, ZC3HC1, ZCCHC4, ZCCHC8, ZCCHC9, ZDHHC14, ZDHHC17, ZDHHC22, ZDHHC8, ZEB1, ZFAND2A, ZFAND3, ZFAND5,
ZFHX2, ZFP1, ZFP36L1, ZFP64, ZFP82, ZFP91, ZFP91-CNTF, ZFPL1, ZFYVE19, ZFYVE27, ZKSCAN2, ZKSCAN4, ZMPSTE24, ZMYM4, ZNF106, ZNF12, ZNF136, ZNF138, ZNF146, ZNF174, ZNF180, ZNF195, ZNF197, ZNF2, ZNF202,
ZNF212, ZNF213, ZNF219, ZNF22, ZNF224, ZNF225, ZNF227, ZNF236, ZNF25, ZNF250, ZNF26, ZNF260, ZNF263, ZNF266, ZNF268, ZNF274, ZNF280A, ZNF280B, ZNF286A, ZNF296, ZNF3, ZNF30, ZNF300, ZNF316, ZNF318,
ZNF335, ZNF35, ZNF385A, ZNF395, ZNF397, ZNF398, ZNF408, ZNF417, ZNF425, ZNF428, ZNF432, ZNF442, ZNF460, ZNF461, ZNF474, ZNF484, ZNF487, ZNF493, ZNF510, ZNF514, ZNF521, ZNF526, ZNF530, ZNF543, ZNF554,
ZNF557, ZNF561, ZNF564, ZNF565, ZNF566, ZNF576, ZNF582, ZNF585B, ZNF587B, ZNF589, ZNF607, ZNF608, ZNF611, ZNF614, ZNF619, ZNF621, ZNF622, ZNF623, ZNF627, ZNF628, ZNF646, ZNF655, ZNF668, ZNF674, ZNF689,
ZNF691, ZNF692, ZNF696, ZNF699, ZNF700, ZNF707, ZNF709, ZNF714, ZNF721, ZNF74, ZNF746, ZNF747, ZNF764, ZNF775, ZNF783, ZNF785, ZNF786, ZNF787, ZNF79, ZNF792, ZNF808, ZNF821, ZNF823, ZNF84, ZNF846,
ZNF860, ZNFX1, ZNHIT2, ZNHIT3, ZNHIT6, ZSCAN12, ZSCAN25, ZSCAN26, ZSCAN29, ZSCAN30, ZSCAN31, ZSCAN32, ZSCAN5A, ZSWIM6, ZSWIM7, ZYX, ZZEF1
